GO term: neuron projection membrane
Species: Bos taurus
Database: Gene Ontology annotations
Description: The portion of the plasma membrane surrounding a neuron projection.
Identifier: GO:0032589
Parent terms: is a cell projection membrane; is a leading edge membrane; part of neuron projection
Child terms with annotated genes: axolemma (5); dendrite membrane (26); dendritic spine membrane (10); stereocilium membrane (5)
Aspect: cellular component
Evidence codes: ISS sequence or structural similarity

Genes annotated directly (1):
- STX4 (syntaxin 4): located in, ISS

Further genes annotated to more specific terms (35):
- ADGRV1 (adhesion G protein-coupled receptor V1)
- AKAP5 (A-kinase anchoring protein 5)
- ATP6AP2 (ATPase H+ transporting accessory protein 2)
- CLCN2 (chloride voltage-gated channel 2)
- CNTNAP2 (contactin associated protein 2)
- DAGLA (diacylglycerol lipase alpha)
- F1MHU6
- GABRA1 (gamma-aminobutyric acid type A receptor subunit alpha1)
- GABRA2 (gamma-aminobutyric acid type A receptor subunit alpha2)
- GABRA3 (gamma-aminobutyric acid type A receptor subunit alpha3)
- GABRA4 (gamma-aminobutyric acid type A receptor subunit alpha4)
- GABRA5 (gamma-aminobutyric acid type A receptor subunit alpha5)
- GABRA6 (gamma-aminobutyric acid type A receptor subunit alpha6)
- GABRG1 (gamma-aminobutyric acid type A receptor subunit gamma1)
- GABRG2 (gamma-aminobutyric acid type A receptor subunit gamma2)
- GPER1 (G protein-coupled estrogen receptor 1)
- GRIA1 (glutamate ionotropic receptor AMPA type subunit 1)
- ICAM5 (intercellular adhesion molecule 5)
- KCNB1 (potassium voltage-gated channel subfamily B member 1)
- KCNC1 (potassium voltage-gated channel subfamily C member 1)
- KCNC3 (potassium voltage-gated channel subfamily C member 3)
- LAMP5 (lysosomal associated membrane protein family member 5)
- MPP2 (MAGUK p55 scaffold protein 2)
- MYO1C (myosin IC)
- MYO1D (myosin ID)
- PKHD1L1 (PKHD1 like 1)
- RIPOR2 (RHO family interacting cell polarization regulator 2)
- ROBO2 (roundabout guidance receptor 2)
- SGCE (sarcoglycan epsilon)
- SHISA8 (shisa family member 8)
- SHISA9 (shisa family member 9)
- SPTBN1 (spectrin beta, non-erythrocytic 1)
- TRPC2 (transient receptor potential channel 2)
- TRPV1 (transient receptor potential cation channel subfamily V member 1)
- USH2A (usherin)
